Organism: Homo sapiens
Source: HumanCyc, ConsensusPathDB

Genes (59):
ATP5F1B, ATP6V0B, PFAS, MT-ATP6, AK4, AK1, ATP5MGL, MT-ATP8, ATP5F1C, ATP5F1A, ATP5PB, RRM1, ATP5F1E, ATP6V1D, IMPDH1, AK7, NME5, ATP6V1H, ATP6V1C1, DMAC2L, ATP6V1G1, NME3, AK5, ATP6V0E1, AK2,
GART, RRM2B, ATP6V1F, NME1, AK3, ATP6V0A1, ATP6V1E1, NME4, NME7, NME2P1, NME2, ATP5MF, ATP6V1B2, ATIC, ATP6V1A, ATP5MG, ATP5F1EP2, PPAT, NME1-NME2, AK8, ATP6V0C, RRM2, ADSS1, NME6, ATP6V0D1,
ADSL, ADSS2, ATP5F1D, IMPDH2, ATP5PD, PAICS, ATP5ME, GUK1, GMPS

Pathway: purine nucleotides de novo biosynthesis
